Organism: Saccharomyces cerevisiae
Source: YeastEnrichr library GO Molecular Function 2018
Set type: genes annotated to a Gene Ontology molecular function

Genes (22):
- BEM1 (phosphatidylinositol-3-phosphate-binding protein BEM1)
- CDC10 (septin CDC10)
- LEC1 (Lec1p)
- LSB1 (Lsb1p)
- LSB3 (Lsb3p)
- OSH2 (oxysterol-binding protein related protein OSH2)
- OSH3 (oxysterol-binding protein related protein OSH3)
- PEP3 (tethering complex subunit PEP3)
- PEP5 (tethering complex subunit PEP5)
- RSP5 (NEDD4 family E3 ubiquitin-protein ligase)
- SCS2 (phosphatidylinositol-binding protein SCS2)
- SLA2 (Sla2p)
- SLM2 (phosphatidylinositol 4,5-bisphosphate-binding protein)
- SNX41 (Snx41p)
- SWH1 (oxysterol-binding protein related protein SWH1)
- VAM6 (Vam6p)
- VPS16 (tethering complex subunit VPS16)
- VPS33 (tethering complex ATP-binding subunit VPS33)
- VPS41 (Vps41p)
- VPS5 (sorting nexin 1)
- YKL091C (phosphatidylinositol/phosphatidylcholine-binding protein)
- YSC84 (Ysc84p)

Gene list: phosphatidylinositol binding (GO:0035091)
